Organism: Homo sapiens
Source: miEAA, miRTarBase mature

microRNAs (33):
hsa-miR-1228-3p, hsa-miR-124-3p, hsa-miR-1285-3p, hsa-miR-183-5p, hsa-miR-25-3p, hsa-miR-3187-5p, hsa-miR-32-5p, hsa-miR-3200-3p, hsa-miR-335-5p, hsa-miR-363-3p, hsa-miR-367-3p, hsa-miR-3934-5p, hsa-miR-4325, hsa-miR-503-5p, hsa-miR-508-5p, hsa-miR-5189-5p, hsa-miR-552-3p, hsa-miR-612, hsa-miR-615-3p, hsa-miR-6504-3p, hsa-miR-6512-3p, hsa-miR-661, hsa-miR-6720-5p, hsa-miR-6807-5p, hsa-miR-6849-3p,
hsa-miR-6860, hsa-miR-6872-3p, hsa-miR-7151-3p, hsa-miR-766-3p, hsa-miR-7703, hsa-miR-92a-3p, hsa-miR-92b-3p, hsa-miR-939-3p

microRNA set: RPL23
